protein C inhibitor-PLAT complex
Mus musculus, Gene Ontology annotations

A heterodimeric protein complex that contains protein C inhibitor (SERPINA5) and tissue-type plasminogen activator (PLAT); formation of the complex inhibits the serine protease activity of tissue-type plasminogen activator.

Identifier: GO:0036026
Synonyms: PCI-PLAT complex; plasma serine protease inhibitor-PLAT complex; protein C inhibitor-tissue-type plasminogen activator complex; protein C inhibitor-tPA complex; serpin A5-PLAT complex; SERPINA5-PLAT complex
Parent terms: is a serine protease inhibitor complex
Aspect: cellular component
Evidence codes: IEA electronic annotation; ISO sequence orthology; ISS sequence or structural similarity

Genes annotated directly (1):
- Serpina5 (serine (or cysteine) peptidase inhibitor, clade A, member 5): part of, ISS; IEA; ISO
